# Psoriasis

Organism: Homo sapiens
Source: Harmonizome dataset GWAS Catalog SNP-Phenotype Associations
Set type: phenotype
Association: gene-phenotype associations by manual GWAS curation
Measurement: genetic association by data aggregation from genome-wide association and other genetic association studies

A skin abnormality characterized by redness and irritation, with thick, red skin that displays flaky, silver-white patches (scales). (Human Phenotype Ontology, HP_0003765)

Genes (17):
- HCP5 (HLA complex P5)
- IL12B (interleukin 12B)
- LOC285626
- REV3L (REV3 like, DNA directed polymerase zeta catalytic subunit)
- IL13 (interleukin 13)
- KCNH7 (potassium voltage-gated channel subfamily H member 7)
- TNFAIP3 (TNF alpha induced protein 3)
- NOS2 (nitric oxide synthase 2)
- TYK2 (tyrosine kinase 2)
- FBXL19 (F-box and leucine rich repeat protein 19)
- STAT2 (signal transducer and activator of transcription 2)
- REL-DT (REL divergent transcript)
- SPATA2 (spermatogenesis associated 2)
- PRORP (protein only RNase P catalytic subunit)
- IL23R (interleukin 23 receptor)
- COG6 (component of oligomeric golgi complex 6)
- TSC1 (TSC complex subunit 1)

Link: https://www.ebi.ac.uk/gwas/search?query=Psoriasis
